Organism: Macaca mulatta
Source: Gene Ontology annotations
Aspect: molecular function
Evidence codes: IBA biological aspect of ancestor; IEA electronic annotation

Genes annotated directly (3):
- NES (nestin): enables, IBA
- CCL5 (C-C motif chemokine ligand 5): enables, IEA
- CNIH4 (cornichon family AMPA receptor auxiliary protein 4): enables, IEA

GO term: CCR5 chemokine receptor binding
Binding to a CCR5 chemokine receptor.
Identifier: GO:0031730
Parent terms: is a CCR chemokine receptor binding
